Disease: primary ciliary dyskinesia 5
Species: Mus musculus
Database: Alliance of Genome Resources disease annotations
Description: A primary ciliary dyskinesia that is characterized by autosomal recessive inheritance with early onset of a progressive decline in lung function and has material basis in homozygous mutation in the HYDIN gene on chromosome 16q22.
Identifier: DOID:0110617
Synonyms: CILD5; HYDIN-RELATED DISORDER; HYDIN-RELATED DISORDERS; primary ciliary dyskinesia 5 without situs inversus
Parent terms: is a primary ciliary dyskinesia
Evidence codes: IEA electronic annotation

Associated genes (1):
- Hydin (HYDIN, axonemal central pair apparatus protein): implicated via orthology, IEA based on HYDIN (Hsa)
